# GLIS1 (GLIS family zinc finger 1)

Organism: Homo sapiens
Source: ChEA3 tissue library, pancreas
Content: genes co-expressed with the factor in samples of this tissue

Co-expressed genes (300):
TERT MAGEA12 DRP2 CSAG1 MAGEA11 LCE2A FOXR2 KLF17P2 NAA11 NKX2-6 TTC39CP1 OR51B4 RP11-167P23.4 RP11-166J5.1 OR2M4 RP11-345F18.1 VENTXP2 RP11-697E23.1 PPP4R3C OFD1P5Y RP11-560A7.1 FGF5 AC126365.1 SSX1 MRPL45P1
SP3P MAGEC2 GDF5 SMIM43 NLRP10 AP000705.6 ZP3RP ZNF804A STAC HAND2 CD33 CSAG4 SSX8P SOHLH2 RP11-218E15.1 GREM1 RP11-844P9.2 TECTB TBX18 PCDH18 BARX1 FOXC2 AKT2 AC087499.5 TRAM2
OR51B5 TIMM50 HOXC10 FLVCR2 KCNK2 CD109 FBL C10orf90 OR2T33 TRIM6 HMX3 RPS16 DLL3 CDH9 CEND1 MED29 SMIM21 RP11-274M17.1 EID2 FHL2 HBE1 PAF1 CARD18 KCNQ5 HOXC13
RGS20 HHIPL2 HTR1B RBMY2QP SLC6A15 PSMC4 ZNHIT6 SMIM10 NRIP3 STEAP1B HMX2 CIAO2AP2 FBXO27 PPP1R14A TNNT1 CTD-2533K21.3 MICB HOXB4 HOXC12 TBX1 MAGEA9B SUPT5H PRAME CYB5R2 FOXO1B
ATP8B3 RUMY2 STEAP3 MT1L DDX43 RP11-344N17.15 PRR35 RBM24 HOXC11 BASP1 FBXO17 NETO2 TMEM278 WNT5B SERPINE1 PRKCA CIMAP1D GS1-69O6.1 RP11-501C14.7 ARHGAP11A OOEP RBMY1E EIF3K RP11-126O22.1 C1QTNF12
DDIAS RP1-152L7.5 FAM43B HERC4 POLR1E GPR176 B4GALNT1 OR2M2 UBASH3B CCNP WNT5A MAP3K10 ESX1 PITX3 RP11-561N12.5 DRAP1 VAX1 UBE2S CEP55 ELOVL2 ITGA10 DPPA2 ACOT12 LYPD8 CTD-2533K21.2
MYBL1 ACP7 PTGER2 OR51AB1P KIF25 NFKBIB SATB2 LGALS1 GNA12 CCDC137 AKAP12 RP11-146E13.5 RUMY4 CD70 HTR7 CBX3 RRM2 TMEM156 CGAS RP11-125H8.1 FAM228A DPY19L2P1 SPMAP2 ANLN KIF23
SIGLEC18P DLX2 PRC1 YIF1B ZNF780B GPAM SLC35F2 ITPRIPL1 RACGAP1 SPDL1 BIRC5 SAMD4B PAX2 TPX2 TP53TG3B MFGE8 MELK SNX18P7 H3P4 BUB1B FAT4 HS3ST6 HHIP NID2 CTB-14A14.2
RP11-100G15.7 ARHGAP29 GAGE2E SGO2 ATF5 INHBB CLTA FKBP1A CTPS1 MCOLN2 CEP20 RP11-71B7.1 RP1-302G2.5 GRHPR GAS2L3 NHLRC4 VIM CIP2A DEPDC1 RP11-561N12.6 LA16C-60H5.7 FAH RP11-126O22.11 EIF3EP1 SYDE1
CCN1 TRIM59 HAPLN3 HOXB5 RNF182 ZNF878 HOXB7 RUMY1 ZNF215 ARSI RBFA RPS6P8 GALNT7 RP11-126O22.9 BCHE CENPI KIF4A FOXF2 CACNG7 LRFN1 CNTROB CRIM1 NAA16 INPP5A PHLDA2
CYP26C1 BTG4 CARS1 FZD9 RP11-126O22.8 BUB1 RP11-126O22.10 TIMP4 ARHGAP19 EMD KNL1 MYPN PTPN14 HOXC6 MRGBP RRS1 IL31RA GJC1 KCNJ5-AS1 NOC2L PABIR2 CHEK1 MRPS12 ERCC6L MREG
WBP1L KLHL5 ADORA2B C11orf68 BUB3 NF2 ERLIN1 AC013461.1 CAVIN1 KHSRPP1 GRID2 LAYN UBE2M ADAMTSL1 PADI2 CCDC85B RP11-126O22.2 PGAM5 TSR1 GNB4 MED15P5 SH2D5 TCAM1P P3H2 MGAT5B
